LINC02694 (Homo sapiens): relations recorded in MSigDB transcription factor motif sets

LINC02694 has its expression controlled by BACH1; BACH2; JUN; MAFG; NFE2; NFE2L1; RUNX1.